Organism: Homo sapiens
Source: miEAA, GO Annotations indirect mature

microRNAs (242):
hsa-let-7c-5p, hsa-miR-1-3p, hsa-miR-103a-3p, hsa-miR-106b-5p, hsa-miR-1199-3p, hsa-miR-1207-5p, hsa-miR-122-5p, hsa-miR-1225-3p, hsa-miR-1227-3p, hsa-miR-1228-5p, hsa-miR-124-3p, hsa-miR-125b-5p, hsa-miR-1270, hsa-miR-1292-3p, hsa-miR-1302, hsa-miR-1305, hsa-miR-132-5p, hsa-miR-133a-3p, hsa-miR-133b, hsa-miR-146a-3p, hsa-miR-147a, hsa-miR-151a-5p, hsa-miR-151b, hsa-miR-1538, hsa-miR-15a-5p,
hsa-miR-15b-5p, hsa-miR-16-5p, hsa-miR-181d-3p, hsa-miR-1825, hsa-miR-185-5p, hsa-miR-186-3p, hsa-miR-1909-3p, hsa-miR-190a-3p, hsa-miR-192-5p, hsa-miR-195-5p, hsa-miR-196a-5p, hsa-miR-196b-5p, hsa-miR-199a-5p, hsa-miR-199b-5p, hsa-miR-19a-3p, hsa-miR-19b-3p, hsa-miR-21-5p, hsa-miR-211-3p, hsa-miR-2277-3p, hsa-miR-2277-5p, hsa-miR-23b-3p, hsa-miR-24-3p, hsa-miR-30a-5p, hsa-miR-31-3p, hsa-miR-3135a,
hsa-miR-3148, hsa-miR-3150b-3p, hsa-miR-3155a, hsa-miR-3155b, hsa-miR-3161, hsa-miR-3179, hsa-miR-3180, hsa-miR-3180-3p, hsa-miR-3191-3p, hsa-miR-3196, hsa-miR-32-5p, hsa-miR-329-3p, hsa-miR-329-5p, hsa-miR-331-3p, hsa-miR-335-5p, hsa-miR-3606-3p, hsa-miR-362-3p, hsa-miR-3622a-5p, hsa-miR-3663-3p, hsa-miR-3689d, hsa-miR-369-3p, hsa-miR-374a-5p, hsa-miR-374b-5p, hsa-miR-3911, hsa-miR-3924,
hsa-miR-3941, hsa-miR-3943, hsa-miR-3960, hsa-miR-3978, hsa-miR-410-3p, hsa-miR-421, hsa-miR-4252, hsa-miR-4265, hsa-miR-4268, hsa-miR-4271, hsa-miR-4282, hsa-miR-4284, hsa-miR-4285, hsa-miR-4286, hsa-miR-4296, hsa-miR-4298, hsa-miR-4313, hsa-miR-4322, hsa-miR-433-3p, hsa-miR-4423-3p, hsa-miR-4433b-3p, hsa-miR-4435, hsa-miR-4438, hsa-miR-4464, hsa-miR-4467,
hsa-miR-4533, hsa-miR-4537, hsa-miR-455-3p, hsa-miR-455-5p, hsa-miR-4634, hsa-miR-4655-5p, hsa-miR-4659a-3p, hsa-miR-4659b-3p, hsa-miR-4668-3p, hsa-miR-4683, hsa-miR-4699-3p, hsa-miR-4703-3p, hsa-miR-4706, hsa-miR-4719, hsa-miR-4725-3p, hsa-miR-4731-3p, hsa-miR-4745-3p, hsa-miR-4747-5p, hsa-miR-4748, hsa-miR-4749-5p, hsa-miR-4763-3p, hsa-miR-4766-5p, hsa-miR-4775, hsa-miR-4778-3p, hsa-miR-4779,
hsa-miR-4784, hsa-miR-4789-5p, hsa-miR-4793-3p, hsa-miR-4801, hsa-miR-484, hsa-miR-486-3p, hsa-miR-494-3p, hsa-miR-500a-5p, hsa-miR-501-5p, hsa-miR-5011-5p, hsa-miR-507, hsa-miR-508-5p, hsa-miR-512-3p, hsa-miR-513a-3p, hsa-miR-513c-3p, hsa-miR-5186, hsa-miR-5196-5p, hsa-miR-541-3p, hsa-miR-548a-5p, hsa-miR-548ab, hsa-miR-548ad-5p, hsa-miR-548ae-5p, hsa-miR-548ak, hsa-miR-548am-5p, hsa-miR-548ap-5p,
hsa-miR-548aq-5p, hsa-miR-548ar-5p, hsa-miR-548as-5p, hsa-miR-548au-5p, hsa-miR-548av-5p, hsa-miR-548ay-5p, hsa-miR-548b-5p, hsa-miR-548bb-5p, hsa-miR-548c-5p, hsa-miR-548d-5p, hsa-miR-548e-5p, hsa-miR-548h-5p, hsa-miR-548i, hsa-miR-548j-5p, hsa-miR-548k, hsa-miR-548l, hsa-miR-548m, hsa-miR-548o-5p, hsa-miR-548w, hsa-miR-548y, hsa-miR-557, hsa-miR-5580-3p, hsa-miR-5582-5p, hsa-miR-5589-3p, hsa-miR-559,
hsa-miR-562, hsa-miR-5692b, hsa-miR-5692c, hsa-miR-5693, hsa-miR-5697, hsa-miR-5702, hsa-miR-574-5p, hsa-miR-590-3p, hsa-miR-599, hsa-miR-603, hsa-miR-6089, hsa-miR-6124, hsa-miR-6134, hsa-miR-620, hsa-miR-644a, hsa-miR-6499-3p, hsa-miR-6504-3p, hsa-miR-6511b-5p, hsa-miR-6512-3p, hsa-miR-654-5p, hsa-miR-661, hsa-miR-665, hsa-miR-6720-5p, hsa-miR-6721-5p, hsa-miR-6722-3p,
hsa-miR-6780b-5p, hsa-miR-6783-5p, hsa-miR-6784-3p, hsa-miR-6786-5p, hsa-miR-6795-3p, hsa-miR-6802-3p, hsa-miR-6803-3p, hsa-miR-6811-5p, hsa-miR-6814-5p, hsa-miR-6816-5p, hsa-miR-6822-3p, hsa-miR-6827-5p, hsa-miR-6840-3p, hsa-miR-6847-5p, hsa-miR-6849-3p, hsa-miR-6851-5p, hsa-miR-6862-3p, hsa-miR-6864-5p, hsa-miR-6867-5p, hsa-miR-6880-5p, hsa-miR-6885-3p, hsa-miR-6886-5p, hsa-miR-6887-3p, hsa-miR-6888-5p, hsa-miR-7106-3p,
hsa-miR-7151-3p, hsa-miR-7154-5p, hsa-miR-7515, hsa-miR-760, hsa-miR-766-3p, hsa-miR-7703, hsa-miR-7845-5p, hsa-miR-7977, hsa-miR-8054, hsa-miR-8057, hsa-miR-8072, hsa-miR-8485, hsa-miR-92a-3p, hsa-miR-92b-3p, hsa-miR-93-5p, hsa-miR-935, hsa-miR-937-5p

microRNA set: sodium ion import across plasma membrane (GO:0098719)
